Organism: Homo sapiens
Source: Gene Ontology annotations
Aspect: biological process
Evidence codes: TAS traceable author statement

Genes annotated directly (1):
- ACTB (actin beta): involved in, TAS PMID:18331289

GO term: positive regulation of norepinephrine uptake
Any process that activates or increases the frequency, rate or extent of the directed movement of norepinephrine into a cell.
Identifier: GO:0051623
Synonyms: positive regulation of levarterenol uptake; positive regulation of noradrenaline uptake; positive regulation of norepinephrine import; up regulation of norepinephrine uptake; up-regulation of norepinephrine uptake; upregulation of norepinephrine uptake
Parent terms: is a positive regulation of transport; is a regulation of norepinephrine uptake
Regulates: positively regulates norepinephrine uptake
